Organism: Xenopus tropicalis
Source: Alliance of Genome Resources disease annotations
Evidence codes: IEA electronic annotation

Associated genes (1):
- foxred1 (FAD-dependent oxidoreductase domain containing 1): implicated via orthology, IEA based on FOXRED1 (Hsa)

Disease: nuclear type mitochondrial complex I deficiency 19
A nuclear type mitochondrial complex I deficiency that has material basis in homozygous or compound heterozygous mutation in the FOXRED1 gene on chromosome 11q24.2.
Identifier: DOID:0112085
Synonyms: FOXRED1-RELATED CONDITION; FOXRED1-RELATED DISORDERS; MC1DN19
Parent terms: is a autosomal recessive disease; is a nuclear type mitochondrial complex I deficiency
